Relations of Homo sapiens MASP1 in curated interaction databases, through Pathway Commons

MASP1 interacts with ALB (IntAct) [PMID 22854970]; AP2M1 (IntAct/BioGRID) [PMID 24189400]; C2 (HPRD) [PMID 10946292]; C3 (HPRD) [PMID 9719152]; C4A (IntAct/HPRD) [PMID 10946292, 23785123]; C4B (IntAct/HPRD) [PMID 10946292, 23785123]; C4B_2 (IntAct/HPRD) [PMID 10946292, 23785123]; CDC37 (IntAct/BioGRID) [PMID 24189400]; CDK19 (BioGRID) [PMID 23602568]; CDK7 (IntAct) [PMID 23602568]; COLEC10 (IntAct) [PMID 24174618]; COLEC11 (IntAct) [PMID 20956340, 24174618]; CR1 (IntAct) [PMID 23460739]; CUL3 (IntAct/BioGRID) [PMID 21145461]; ERBB3 (IntAct/BioGRID) [PMID 24189400]; ERRFI1 (IntAct/BioGRID) [PMID 24189400]; FCN1 (IntAct/HPRD) [PMID 10679061, 16116205]; FCN2 (IntAct/BioGRID/HPRD) [PMID 12421953, 19939495, 21035894, 23460739, 23785123]; FCN3 (IntAct/HPRD) [PMID 11907111, 19939495, 21035894, 22854970, 23785123]; GADD45A (IntAct/BioGRID) [PMID 21900206]; GSK3B (IntAct/BioGRID) [PMID 21900206]; H2AX (IntAct/BioGRID) [PMID 21900206]; IGFBP5 (IntAct) [PMID 16554018]; MAPK6 (IntAct/BioGRID) [PMID 21900206]; MAPK8IP2 (IntAct/BioGRID) [PMID 21900206].
MASP1 interacts with MAPT (BioGRID) [PMID 8990203]; MASP2 (IntAct/BioGRID/HPRD) [PMID 10679061, 10878362, 11907111, 22607836, 23785123]; MBL2 (IntAct/DIP/BioGRID/HPRD) [PMID 10878362, 19939495, 20956340, 21035894, 22607836, 22854970 and 5 more]; NCK2 (IntAct/BioGRID) [PMID 21900206]; NUDT21 (IntAct/BioGRID) [PMID 21900206]; PDCD6IP (BioGRID) [PMID 12771190]; RPN2 (BioGRID) [PMID 36168628]; RPS6KA3 (IntAct/BioGRID) [PMID 21900206]; RPS6KA6 (IntAct/BioGRID) [PMID 21900206]; SERPINA5 (IntAct) [PMID 16554018]; SERPING1 (BioGRID/HPRD) [PMID 10946292]; SFTPD (IntAct) [PMID 9153228]; UFD1 (IntAct/BioGRID) [PMID 21900206]; UTP4 (IntAct) [PMID 22916032].